Organism: Rattus norvegicus
Source: Gene Ontology annotations
Aspect: molecular function
Evidence codes: IBA biological aspect of ancestor; IEA electronic annotation; ISO sequence orthology

Genes annotated directly (5):
- Tipin (timeless interacting protein): enables, IBA
- Rad18 (RAD18 E3 ubiquitin protein ligase): enables, ISO
- Wrn (WRN RecQ like helicase): enables, ISO
- Blm (BLM RecQ like helicase): enables, IEA; ISO
- Men1 (menin 1): enables, IBA; ISO

GO term: Y-form DNA binding
Binding to a DNA segment shaped like a Y. This shape occurs when DNA contains a region of paired double-stranded DNA on one end and a region of unpaired DNA strands on the opposite end.
Identifier: GO:0000403
Synonyms: splayed Y-form DNA binding
Parent terms: is a DNA secondary structure binding
